skeletal muscle fiber development
Xenopus tropicalis, Gene Ontology annotations

The process whose specific outcome is the progression of the skeletal muscle fiber over time, from its formation to the mature structure. Muscle fibers are formed by the maturation of myotubes. They can be classed as slow, intermediate/fast or fast.

Identifier: GO:0048741
Synonyms: skeletal muscle fibre development; skeletal myofiber development; skeletal myofibre development
Parent terms: is a myotube cell development; part of skeletal muscle tissue development
Aspect: biological process
Evidence codes: IBA biological aspect of ancestor; IEA electronic annotation; ISS sequence or structural similarity

Genes annotated directly (4):
- myorg (myogenesis regulating glycosidase): involved in, IBA
- selenon (selenoprotein N): involved in, IBA
- klhl40 (kelch like family member 40): acts upstream of or within, ISS; IEA | involved in, IBA
- actn1 (actinin alpha 1): acts upstream of or within, ISS (occurs in skeletal muscle myoblast)
